Organism: Mus musculus
Source: Enrichr library MGI Mammalian Phenotype Level 4 2024
Set type: genes associated with a phenotype
Resource: http://www.informatics.jax.org/

Genes (29):
Adam17, Apc, B3gnt6, Cdhr5, Cldn15, Epcam, Esr2, Fads1, Gatm, Guca2a, Hprt1, Itgb4, Map3k8, Mir139, Misp, Muc13, Muc2, Nlrp6, Myc, Nrip1, Sav1, Slc24a3, Tcf7l2, Thra, Tlr4,
Tmem258, Tmpo, Vipr1, Vsig4

Gene list: Abnormal Enterocyte Proliferation MP:0008883
